Organism: Homo sapiens
Source: MSigDB 2026.2.Hs, WikiPathways

Members (21):
- EP300 (EP300 lysine acetyltransferase)
- PTEN (phosphatase and tensin homolog)
- CREBBP (CREB binding lysine acetyltransferase)
- ADAMTSL4-AS1 (ADAMTSL4 antisense RNA 1)
- DNMT1 (DNA methyltransferase 1)
- MCL1 (MCL1 apoptosis regulator, BCL2 family member)
- ATM (ATM serine/threonine kinase)
- SMAD4 (SMAD family member 4)
- GABPB1 (GA binding protein transcription factor subunit beta 1)
- BCL2L1 (BCL2 like 1)
- GZMB (granzyme B)
- DNMT3A (DNA methyltransferase 3 alpha)
- FOXO3 (forkhead box O3)
- FLT3 (fms related receptor tyrosine kinase 3)
- SMARCA4 (SWI/SNF related BAF chromatin remodeling complex subunit ATPase 4)
- ETV6 (ETS variant transcription factor 6)
- TERF2 (telomeric repeat binding factor 2)
- GABPA (GA binding protein transcription factor subunit alpha)
- BCL2 (BCL2 apoptosis regulator)
- ZFX (zinc finger protein X-linked)
- DNMT3B (DNA methyltransferase 3 beta)

Set: WP_HEMATOPOIETIC_STEM_CELL_GENE_REGULATION_BY_GABP_ALPHA_BETA_COMPLEX
Hematopoietic stem cell gene regulation by GABP alpha beta complex
Exact source: WP3657
